GO term: anaerobic electron transport chain
Species: Pseudomonas aeruginosa PAO1
Database: Gene Ontology annotations
Description: A process in which a series of electron carriers operate together to transfer electrons from donors such as NADH and FADH2 to any of several different terminal electron acceptors other than oxygen to generate a transmembrane electrochemical gradient.
Identifier: GO:0019645
Parent terms: is a respiratory electron transport chain; part of anaerobic respiration
Aspect: biological process
Evidence codes: IBA biological aspect of ancestor; IEA electronic annotation

Genes annotated directly (5):
- ccpA: involved in, IBA
- napC (cytochrome C protein NapC): involved in, IBA
- narI (respiratory nitrate reductase subunit gamma): involved in, IBA; IEA
- narG (respiratory nitrate reductase subunit alpha): involved in, IEA
- narH (respiratory nitrate reductase subunit beta): involved in, IBA; IEA
